ANAPC15 (Homo sapiens): relations recorded in curated interaction databases

ANAPC15 interacts with ABL1 (IntAct/BioGRID) [PMID 27229929]; ANAPC1 (IntAct/DIP/BioGRID) [PMID 23007861, 25043029, 26083744, 26496610, 27120157, 27509861 and 1 more]; ANAPC10 (IntAct/DIP/BioGRID) [PMID 23007861, 25043029, 26083744, 26496610, 27120157, 27509861 and 1 more]; ANAPC11 (IntAct/DIP) [PMID 25043029, 26083744, 27120157, 27509861]; ANAPC13 (IntAct/DIP/BioGRID) [PMID 25043029, 26083744, 26496610, 27120157, 27509861, 33961781]; ANAPC16 (IntAct/DIP/BioGRID) [PMID 25043029, 26083744, 26496610, 27120157, 27509861, 33961781]; ANAPC2 (IntAct/DIP/BioGRID) [PMID 23007861, 25043029, 26083744, 26496610, 27120157, 27509861 and 1 more]; ANAPC4 (IntAct/DIP/BioGRID) [PMID 21926987, 23007861, 23078409, 23160376, 25043029, 25490258 and 6 more]; ANAPC5 (IntAct/DIP/BioGRID) [PMID 23007861, 25043029, 26083744, 26496610, 27120157, 27509861 and 1 more]; ANAPC7 (IntAct/DIP/BioGRID) [PMID 23007861, 25043029, 26083744, 26496610, 27120157, 27509861 and 1 more]; AVEN (BioGRID) [PMID 33961781]; BBX (BioGRID) [PMID 33961781]; BRINP1 (IntAct/BioGRID) [PMID 26496610]; BUB1B (IntAct/BioGRID) [PMID 27509861, 33961781]; C1QTNF6 (IntAct/BioGRID) [PMID 26496610]; CCNL2 (BioGRID) [PMID 33961781]; CDC16 (IntAct/DIP/BioGRID) [PMID 23007861, 25043029, 26083744, 26496610, 27120157, 27509861 and 1 more]; CDC20 (IntAct/DIP/BioGRID) [PMID 23007861, 26496610, 27120157, 27509861, 33961781]; CDC23 (IntAct/DIP/BioGRID) [PMID 23007861, 25043029, 26083744, 26496610, 27120157, 27509861 and 1 more]; CDC26 (IntAct/DIP/BioGRID) [PMID 23007861, 25043029, 26083744, 26496610, 27120157, 27509861 and 1 more]; CDC27 (IntAct/DIP/BioGRID) [PMID 23007861, 25043029, 26083744, 26496610, 27120157, 27509861 and 1 more]; CDK11B (BioGRID) [PMID 33961781]; CDK12 (BioGRID) [PMID 33961781]; CDKN2A (IntAct/BioGRID) [PMID 27229929]; CENPU (BioGRID) [PMID 33961781].
ANAPC15 interacts with CEP19 (IntAct/BioGRID) [PMID 32296183]; CFAP97 (IntAct/BioGRID) [PMID 26496610, 33961781]; CLASP2 (BioGRID) [PMID 33961781]; CLTCL1 (BioGRID) [PMID 33961781]; CWC25 (BioGRID) [PMID 33961781]; DDX46 (BioGRID) [PMID 33961781]; DENND1A (IntAct/BioGRID) [PMID 26496610]; DHRS2 (IntAct/BioGRID) [PMID 26496610]; DHX38 (BioGRID) [PMID 33961781]; DIDO1 (BioGRID) [PMID 33961781]; DNTTIP2 (BioGRID) [PMID 33961781]; E2F4 (BIND) [PMID 11799066]; ECD (IntAct/BioGRID) [PMID 26496610]; ELOA (BioGRID) [PMID 33961781]; ESCO2 (BioGRID) [PMID 33961781]; ESF1 (BioGRID) [PMID 33961781]; FAM98A (BioGRID) [PMID 33961781]; FBXO5 (IntAct/DIP/BioGRID) [PMID 26083744, 26496610, 33961781]; FOCAD (BioGRID) [PMID 33961781]; FZR1 (IntAct/DIP/BioGRID) [PMID 25043029, 26083744, 26496610, 33961781]; GIGYF2 (BioGRID) [PMID 33961781]; GNPTAB (IntAct/BioGRID) [PMID 26496610]; GNPTG (IntAct/BioGRID) [PMID 26496610]; GTF2F2 (BioGRID) [PMID 33961781]; GTPBP4 (BioGRID) [PMID 33961781].
ANAPC15 interacts with H4C1 (BioGRID) [PMID 30804502]; H4C11 (BioGRID) [PMID 30804502]; H4C12 (BioGRID) [PMID 30804502]; H4C13 (BioGRID) [PMID 30804502]; H4C14 (BioGRID) [PMID 30804502]; H4C15 (BioGRID) [PMID 30804502]; H4C16 (BioGRID) [PMID 30804502]; H4C2 (BioGRID) [PMID 30804502]; H4C3 (BioGRID) [PMID 30804502]; H4C4 (BioGRID) [PMID 30804502]; H4C5 (BioGRID) [PMID 30804502]; H4C6 (BioGRID) [PMID 30804502]; H4C8 (BioGRID) [PMID 30804502]; H4C9 (BioGRID) [PMID 30804502]; HABP4 (BioGRID) [PMID 33961781]; HNF4A (BIND) [PMID 14988562]; INTS6 (BioGRID) [PMID 33961781]; ISG20L2 (BioGRID) [PMID 33961781]; KNOP1 (BioGRID) [PMID 33961781]; LSG1 (BioGRID) [PMID 33961781]; MAD2L1 (IntAct) [PMID 27509861]; MAP3K20 (BioGRID) [PMID 33961781]; MAP7 (BioGRID) [PMID 33961781]; MAP9 (BioGRID) [PMID 33961781]; MCM10 (BioGRID) [PMID 33961781].
ANAPC15 interacts with MRPL11 (IntAct/BioGRID) [PMID 26496610]; MRRF (IntAct/BioGRID) [PMID 26496610]; NCOA5 (BioGRID) [PMID 33961781]; NEK2 (IntAct/BioGRID) [PMID 26496610, 33961781]; NHSL3 (BioGRID) [PMID 33961781]; NKAPD1 (BioGRID) [PMID 33961781]; NSRP1 (BioGRID) [PMID 33961781]; NUMB (BioGRID) [PMID 33961781]; PACS2 (IntAct/BioGRID) [PMID 26496610]; PATJ (IntAct/BioGRID) [PMID 26496610]; PCF11 (BioGRID) [PMID 33961781]; PHF3 (BioGRID) [PMID 33961781]; PHF8 (BioGRID) [PMID 33961781]; PLPBP (IntAct/BioGRID) [PMID 26496610]; PPHLN1 (BioGRID) [PMID 33961781]; PPIG (BioGRID) [PMID 33961781]; PPP1R9A (IntAct/BioGRID) [PMID 26496610]; PRDX1 (IntAct/BioGRID) [PMID 26496610]; PRDX2 (IntAct/BioGRID) [PMID 26496610]; PRDX5 (IntAct/BioGRID) [PMID 26496610]; PRPF38A (BioGRID) [PMID 33961781]; PRPF38B (BioGRID) [PMID 33961781]; PRRC2A (BioGRID) [PMID 33961781]; RAVER1 (BioGRID) [PMID 33961781]; RBFA (BioGRID) [PMID 33961781].
ANAPC15 interacts with RBM15B (BioGRID) [PMID 33961781]; RBM26 (BioGRID) [PMID 33961781]; RBMXL1 (BioGRID) [PMID 33961781]; RIOK2 (BioGRID) [PMID 33961781]; RP9 (BioGRID) [PMID 33961781]; RRM2 (IntAct/BioGRID) [PMID 26496610]; RRP1 (BioGRID) [PMID 33961781]; RRP36 (BioGRID) [PMID 33961781]; RRP7A (BioGRID) [PMID 33961781]; RSRC2 (BioGRID) [PMID 33961781]; RTKN (IntAct/BioGRID) [PMID 26496610]; SAFB (BioGRID) [PMID 33961781]; SAFB2 (BioGRID) [PMID 33961781]; SCAF11 (BioGRID) [PMID 33961781]; SIRT6 (IntAct/BioGRID) [PMID 26496610]; SLTM (BioGRID) [PMID 33961781]; SLX9 (BioGRID) [PMID 33961781]; SMG6 (BioGRID) [PMID 33961781]; SNIP1 (BioGRID) [PMID 33961781]; SNRNP27 (BioGRID) [PMID 33961781]; SNW1 (BioGRID) [PMID 33961781]; SORBS3 (IntAct/BioGRID) [PMID 26496610]; SPATS2 (BioGRID) [PMID 33961781]; SPATS2L (BioGRID) [PMID 33961781]; TJP2 (BioGRID) [PMID 33961781].
ANAPC15 interacts with TK2 (IntAct/BioGRID) [PMID 26496610]; TOP3B (BioGRID) [PMID 33961781]; U2SURP (BioGRID) [PMID 33961781]; USP36 (BioGRID) [PMID 33961781]; USP37 (BioGRID) [PMID 26299517]; USP6NL (IntAct/BioGRID) [PMID 26496610]; UTP11 (BioGRID) [PMID 33961781]; VBP1 (IntAct/BioGRID) [PMID 26496610]; VIRMA (BioGRID) [PMID 33961781]; WBP11 (BioGRID) [PMID 33961781]; WDR46 (BioGRID) [PMID 33961781]; ZC3H13 (BioGRID) [PMID 33961781]; ZC3H4 (BioGRID) [PMID 33961781]; ZFC3H1 (BioGRID) [PMID 33961781]; ZGPAT (BioGRID) [PMID 33961781]; ZNF512B (IntAct/BioGRID) [PMID 26496610]; ZNHIT3 (BioGRID) [PMID 33961781].
ANAPC15 is in a complex with ANAPC1 (IntAct) [PMID 9695848, 14681455, 15678131, 16364912, 16896351]; ANAPC10 (IntAct) [PMID 9695848, 14681455, 15678131, 16364912, 16896351]; ANAPC11 (IntAct) [PMID 9695848, 14681455, 15678131, 16364912, 16896351]; ANAPC13 (IntAct) [PMID 9695848, 14681455, 15678131, 16364912, 16896351]; ANAPC16 (IntAct) [PMID 9695848, 14681455, 15678131, 16364912, 16896351]; ANAPC2 (IntAct) [PMID 9695848, 14681455, 15678131, 16364912, 16896351]; ANAPC4 (IntAct) [PMID 9695848, 14681455, 15678131, 16364912, 16896351]; ANAPC5 (IntAct) [PMID 9695848, 14681455, 15678131, 16364912, 16896351]; ANAPC7 (IntAct) [PMID 9695848, 14681455, 15678131, 16364912, 16896351]; CDC16 (IntAct) [PMID 9695848, 14681455, 15678131, 16364912, 16896351]; CDC23 (IntAct) [PMID 9695848, 14681455, 15678131, 16364912, 16896351]; CDC26 (IntAct) [PMID 9695848, 14681455, 15678131, 16364912, 16896351]; CDC27 (IntAct) [PMID 9695848, 14681455, 15678131, 16364912, 16896351].